# Fatigable weakness of speech muscles

Organism: Homo sapiens
Source: Human Phenotype Ontology gene annotations

A type of weakness of the muscles involved in speech that occurs after a muscle group is used and lessens if the muscle group has some rest. That is, there is diminution of strength with repetitive muscle actions.

Genes with this phenotype in their diseases (1):
- NGLY1 (N-glycanase 1): Alacrimia-choreoathetosis-liver dysfunction syndrome (ORPHA:404454, occasional)

Identifier: HP:0030194
Parent terms: is a Fatigable weakness of bulbar muscles
